Organism: Xenopus tropicalis
Source: Alliance of Genome Resources disease annotations
Evidence codes: IEA electronic annotation

Associated genes (3):
- scn1a (sodium channel, voltage gated, type I alpha subunit): implicated via orthology, IEA based on SCN9A (Hsa)
- scn2a (sodium channel, voltage gated, type II alpha subunit): implicated via orthology, IEA based on SCN9A (Hsa)
- scn3a (sodium channel, voltage gated, type III alpha subunit): implicated via orthology, IEA based on SCN9A (Hsa)

Disease: erythromelalgia
A neuropathy that is characterized by intense, burning pain of affected extremities, severe redness and increased skin temperature.
Identifier: DOID:9240
Synonyms: erythermalgia; erythromelalgias
Parent terms: is a peripheral vascular disease; is a neuropathy
